conotruncal ridge hypoplasia
Mus musculus, Mouse Genome Informatics, Mammalian Phenotype annotations of single-gene genotypes

decrease in the number of normal cells in normal arrangement in the conotruncal ridge, typically resulting in decreased size

Identifier: MP:0010587
Synonyms: aortico-pulmonary spiral ridge hypoplasia; bulbar ridge hypoplasia; conotruncal cushion hypoplasia; hypoplastic conotruncal ridge; outflow tract cushion hypoplasia
Parent terms: is a abnormal conotruncal ridge morphology

Genes whose perturbation gives this phenotype (3):
- Aldh1a2 (aldehyde dehydrogenase family 1, subfamily A2): Aldh1a2<tm1Dll>/Aldh1a2<tm1Ipc> PMID:12563036
- Fgfr2 (fibroblast growth factor receptor 2): Fgfr2<tm3Dsn>/Fgfr2<tm3Dsn> PMID:16687131
- Tbx2 (T-box 2): Tbx2<tm1Pa>/Tbx2<tm1Pa> PMID:15459098
